CCR4-NOT complex (GO:0030014)
Homo sapiens, miEAA, GO Annotations indirect mature

microRNAs (273):
hsa-miR-548an, hsa-miR-7-5p, hsa-miR-769-5p, hsa-miR-548f-5p, hsa-miR-33a-5p, hsa-miR-4328, hsa-miR-361-5p, hsa-miR-6129, hsa-miR-106b-5p, hsa-miR-454-3p, hsa-miR-4295, hsa-miR-1910-3p, hsa-miR-2392, hsa-miR-545-5p, hsa-miR-373-3p, hsa-miR-483-3p, hsa-miR-3942-3p, hsa-miR-29a-3p, hsa-miR-93-3p, hsa-miR-23c, hsa-miR-6776-5p, hsa-miR-4311, hsa-miR-3606-3p, hsa-miR-2054, hsa-miR-377-3p,
hsa-miR-541-5p, hsa-miR-651-3p, hsa-miR-6797-3p, hsa-miR-9-5p, hsa-miR-1252-5p, hsa-miR-516b-5p, hsa-miR-106a-5p, hsa-miR-3185, hsa-miR-15a-5p, hsa-miR-423-3p, hsa-miR-19a-3p, hsa-miR-328-5p, hsa-miR-4314, hsa-miR-6760-5p, hsa-miR-4716-3p, hsa-miR-6837-5p, hsa-miR-149-3p, hsa-miR-5697, hsa-miR-17-5p, hsa-miR-6758-5p, hsa-miR-7109-5p, hsa-miR-5011-5p, hsa-miR-4447, hsa-miR-4725-5p, hsa-miR-6804-5p,
hsa-miR-32-5p, hsa-miR-155-3p, hsa-miR-146a-5p, hsa-miR-5698, hsa-miR-34c-5p, hsa-miR-185-3p, hsa-miR-4729, hsa-miR-7111-5p, hsa-miR-4290, hsa-miR-30a-5p, hsa-miR-6508-5p, hsa-miR-15a-3p, hsa-miR-25-3p, hsa-miR-363-3p, hsa-miR-93-5p, hsa-miR-548az-5p, hsa-miR-615-3p, hsa-miR-548aj-5p, hsa-miR-34b-5p, hsa-miR-26b-5p, hsa-miR-205-5p, hsa-miR-130a-5p, hsa-miR-498-5p, hsa-miR-3667-5p, hsa-miR-6861-5p,
hsa-miR-421, hsa-miR-519b-3p, hsa-miR-484, hsa-miR-5585-3p, hsa-miR-3666, hsa-miR-4472, hsa-miR-10b-5p, hsa-miR-196a-5p, hsa-miR-3202, hsa-miR-3978, hsa-miR-7515, hsa-miR-524-5p, hsa-miR-4465, hsa-miR-5003-3p, hsa-miR-6808-5p, hsa-miR-185-5p, hsa-miR-124-3p, hsa-miR-1305, hsa-miR-183-5p, hsa-miR-410-3p, hsa-miR-3613-3p, hsa-miR-4644, hsa-miR-504-5p, hsa-miR-3714, hsa-miR-5047,
hsa-miR-6715a-3p, hsa-miR-8067, hsa-miR-3609, hsa-miR-652-3p, hsa-miR-4717-3p, hsa-miR-195-5p, hsa-miR-1-5p, hsa-miR-548t-5p, hsa-miR-4725-3p, hsa-miR-148a-3p, hsa-miR-6870-5p, hsa-miR-889-3p, hsa-miR-130a-3p, hsa-miR-2682-5p, hsa-miR-338-5p, hsa-let-7f-5p, hsa-miR-1238-3p, hsa-miR-4728-5p, hsa-miR-320a-3p, hsa-miR-4668-5p, hsa-miR-98-5p, hsa-miR-744-5p, hsa-miR-148b-3p, hsa-miR-630, hsa-miR-548x-5p,
hsa-miR-1297, hsa-miR-491-5p, hsa-miR-3151-5p, hsa-miR-3157-5p, hsa-miR-96-5p, hsa-miR-103a-3p, hsa-miR-922, hsa-miR-641, hsa-miR-513c-3p, hsa-miR-6783-5p, hsa-miR-4782-5p, hsa-miR-6838-5p, hsa-miR-205-3p, hsa-miR-7110-3p, hsa-miR-23b-3p, hsa-miR-6076, hsa-miR-4699-3p, hsa-miR-4687-5p, hsa-miR-6715b-3p, hsa-miR-4720-3p, hsa-miR-1277-5p, hsa-miR-526b-3p, hsa-miR-128-3p, hsa-miR-8085, hsa-miR-34a-5p,
hsa-miR-1244, hsa-miR-301a-3p, hsa-miR-18a-3p, hsa-miR-181b-5p, hsa-miR-6742-5p, hsa-miR-4477b, hsa-miR-6780b-5p, hsa-miR-520d-5p, hsa-miR-513a-3p, hsa-miR-7703, hsa-miR-1270, hsa-miR-4683, hsa-miR-6795-5p, hsa-miR-4306, hsa-miR-3187-3p, hsa-miR-6887-5p, hsa-miR-449b-5p, hsa-miR-548au-3p, hsa-miR-1296-5p, hsa-miR-6124, hsa-miR-449a, hsa-miR-4325, hsa-miR-6133, hsa-miR-6809-3p, hsa-miR-935,
hsa-miR-6885-5p, hsa-miR-6127, hsa-miR-26a-5p, hsa-miR-6794-3p, hsa-miR-424-5p, hsa-miR-6797-5p, hsa-miR-182-5p, hsa-miR-21-5p, hsa-miR-4510, hsa-miR-193b-3p, hsa-miR-4756-5p, hsa-miR-4778-5p, hsa-miR-548ah-5p, hsa-miR-1321, hsa-miR-218-5p, hsa-miR-4747-5p, hsa-miR-6883-5p, hsa-miR-6833-3p, hsa-miR-4529-5p, hsa-miR-1-3p, hsa-miR-29c-3p, hsa-miR-621, hsa-miR-548e-5p, hsa-miR-6731-5p, hsa-miR-6893-5p,
hsa-miR-107, hsa-miR-3146, hsa-miR-4796-3p, hsa-miR-6785-5p, hsa-miR-152-3p, hsa-miR-301b-3p, hsa-miR-23a-3p, hsa-miR-940, hsa-miR-519d-3p, hsa-miR-92a-3p, hsa-miR-130b-3p, hsa-miR-548aw, hsa-miR-20a-5p, hsa-miR-6796-5p, hsa-miR-19b-3p, hsa-miR-186-5p, hsa-miR-4768-5p, hsa-let-7c-5p, hsa-miR-7156-3p, hsa-miR-3925-5p, hsa-miR-646, hsa-miR-548g-5p, hsa-miR-125b-5p, hsa-miR-3148, hsa-miR-497-5p,
hsa-miR-6511a-5p, hsa-miR-335-3p, hsa-miR-5196-5p, hsa-miR-20b-5p, hsa-miR-5585-5p, hsa-miR-7113-5p, hsa-miR-221-3p, hsa-miR-181d-5p, hsa-let-7a-5p, hsa-miR-6837-3p, hsa-miR-1279, hsa-miR-8485, hsa-miR-92b-3p, hsa-miR-6817-3p, hsa-miR-4739, hsa-miR-4685-5p, hsa-miR-10a-5p, hsa-miR-149-5p, hsa-miR-766-3p, hsa-miR-5681a, hsa-miR-4271, hsa-miR-539-5p, hsa-miR-561-3p, hsa-miR-33b-5p, hsa-miR-6130,
hsa-miR-1264, hsa-miR-519c-3p, hsa-miR-342-3p, hsa-miR-9500, hsa-miR-4723-5p, hsa-miR-1249-5p, hsa-miR-367-3p, hsa-miR-155-5p, hsa-miR-670-3p, hsa-miR-15b-5p, hsa-miR-6873-3p, hsa-miR-449c-5p, hsa-miR-190a-3p, hsa-miR-1301-3p, hsa-miR-1299, hsa-miR-371a-5p, hsa-miR-1468-3p, hsa-miR-519a-3p, hsa-miR-5706, hsa-miR-16-5p, hsa-let-7b-5p, hsa-miR-6856-5p, hsa-miR-620
